Organism: Mus musculus (genes given as human orthologs)
Source: Harmonizome dataset Allen Brain Atlas Adult Mouse Brain Tissue Gene Expression Profiles
Set type: tissue
Association: gene-tissue associations by differential expression of gene across tissues
Measurement: gene expression by in situ hybridization

High expression (807):
SGCD, OR2V2, LRRC38, SYT4, IDUA, DNAJC17, CBR4, CWH43, RAB4B, GLT6D1, CPB1, FAM174C, GRPR, GTPBP1, ODF1, LEO1, GBX1, AICDA, CREB1, GPR149, GDPD3, ANGPTL7, CSRNP3, C6orf15, TIFA,
RABIF, SPAG11B, C12orf60, NGFR, RAB3B, ZSCAN20, SHOC1, TGDS, MBD5, CASP4, TARBP2, SMC2, LANCL3, IGBP1, AGBL3, KCNK16, FAM185A, DOCK5, PTPRH, DENND6A, CCDC27, ELFN1, ALOXE3, ZNF394, DYNLT5,
FAM50A, MALSU1, TP73, PCDHAC1, CNGA4, RAB44, LPAR5, HPSE2, PIERCE2, KCTD20, CHAC1, RNASE13, INSRR, MEST, C1orf146, SIRT1, TMPO, AGBL2, VWA5A, OR4M1, TRAPPC14, ZBTB41, MYO1H, PRPF40B, ZSWIM5,
ZFYVE26, KISS1R, NFATC3, OR5I1, KLRD1, RFTN1, IPO9, NPRL3, BMX, PILRA, TKTL1, LINS1, TP53INP1, RHBG, DSCAM, KIF3A, FGF6, WNT7A, GNRH1, OR51I2, C1QTNF3, KLHL36, NKAPD1, PPT1, GPR65,
CAPN7, ISG20, RALYL, KCNJ2, RFXANK, RXFP3, VPS51, EVPL, CFAP20DC, PRPF38A, JAM3, ZBTB14, ANKRD27, GTSF1L, MRPS11, TCF3, ICA1L, PFN3, VIP, KCTD21, MZF1, SLC25A29, PLXNB3, BLOC1S2, ARFGEF2,
SLC45A2, ALDH3A1, SOS2, SZRD1, INSYN2A, VPREB3, ARHGAP4, C3orf18, RAD51C, APOA1, POT1, ENY2, FBP2, SCN3A, EPPIN, POPDC3, TAS2R42, EIF2AK2, AMIGO1, HOXA3, EPS8L2, TMEM179B, PTP4A3, TM4SF20, PDGFRA,
TMBIM4, SERPINB9, ALOX15, WFDC9, C14orf180, CLTRN, CTRL, FGFRL1, DRC4, CNN2, COL11A2, XRN2, CLPB, UBE2Z, LHX6, CECR2, CACNA2D2, CABYR, BIRC2, TRPM7, ETNPPL, ECT2, UBE2E1, EIF2A, CCAR1,
ASB15, MRGPRE, TPO, ADCK1, EPHX2, KLK12, NPB, TMEM39B, GUF1, SERPINB2, VAV1, MCHR1, SLC32A1, OR1M1, SIX3, WBP1, CHRNA2, NTAQ1, RNF215, ARHGAP42, WDR33, ACE2, CTDP1, RPS6KA4, MRPL57,
ZFR2, NIPA2, COMMD4, LYPD8, HERC6, ALDH4A1, WSB1, MAJIN, NTRK1, ATG4A, USP37, ARMC10, SCARB2, PGLS, YTHDC1, CCNB3, KLHL21, CERS4, KDM5A, PCNX3, GRK1, MARCHF1, NRP2, CD79B, SRD5A1,
AGRP, C4orf36, LYPD6, SLC17A9, CYP24A1, SRSF1, GLOD5, TEX22, ZBTB20, FRAT1, GOLGA7, KRT7, CCDC6, BTBD6, QPCTL, SLC35F4, C4orf33, SEM1, PIWIL2, MFSD1, PLA2G4F, URGCP, PPARGC1A, CASP6, OR51D1,
MRGPRG, NUP88, OR51F2, C19orf38, ZFP90, CHD8, P2RY6, AK2, KLHL7, ARHGAP27, ITGA11, FNDC9, FAM114A2, MDC1, ACO1, ZFP64, CCNK, TAC1, NUP205, TSPAN4, MAMSTR, NOM1, EXOC3, REG4, SNX33,
DNTT, SH3GL3, NRSN2, DISC1, BPIFB6, PBDC1, HAS2, PABPN1, FUCA2, MNT, NPHP3, TAS1R3, WT1, PPIL1, SMYD1, LGALS12, LRRC15, SLC13A1, ATG9B, ANKRD22, PTPN11, ASB9, CSMD3, TLL2, GRM7,
ZNF488, TRPC4, METTL16, MYO15A, TDRD7, LTO1, PDLIM5, TSLP, ANKRD13D, MARCHF7, NUDCD1, CLDN9, TP53BP1, RNF20, SERAC1, LIPK, ALDOB, LENG9, PATZ1, VKORC1L1, CARTPT, MID2, C17orf75, IFI44L, SLC22A15,
MYD88, HOXD10, NALCN, CDH8, PCED1B, NUDT14, VPS28, ASCL1, KCTD13, BAG4, ZNF296, TNFSF15, TYMS, TMEFF2, ACOT12, CEP55, GAD2, PATL2, SPMAP2L, BARHL2, KDM2A, E2F5, GC, DNAAF9, COQ4,
CNGA2, ORMDL1, ATP11B, CNTLN, TRA2B, OR8H1, ZDHHC17, ZNF778, SAR1A, SYNPO2L, HTR4, TRIM40, PLAC8L1, RXFP2, WDFY3, OR7C1, SP4, REST, PYY, MRPL50, MSLN, CASD1, CLIP2, VPS52, NMT1,
ENTPD8, PHYH, HTR1A, PARD3B, TAS1R1, TIMD4, CPLANE2, SULF2, HORMAD1, KIDINS220, ZFP3, SNAPC3, MUSTN1, BANK1, TRMT10C, CD300LD, CHAT, EPM2AIP1, DNAJC19, OTOL1, UBR7, NCAM1, SLC4A3, ARHGEF16, GAD1,
CERCAM, AGER, FHL1, ITGAM, DUSP10, AADACL4, GPR17, SLC25A43, CD72, GSTCD, NMUR2, QNG1, OTOS, CHST7, DDX59, HPS1, SLC6A1, FXYD4, GKAP1, UTP15, CCDC180, MXD3, IRF8, APOBR, SLC17A4,
HCAR1, UCKL1, HAUS6, ATRIP, CALML5, ZMYND15, OSBPL9, RSAD2, KLRG1, NRP1, UNC79, CLK2, ABCB10, BAG2, MRPL35, GRK5, ZNF839, CAV3, PREX2, PCDHA11, BIRC3, ANKRD65, TRIM42, DDX50, AVPR1A,
RIPOR2, ZC3H14, UPB1, CIMAP2, SLC37A4, FUT7, ARRDC3, CSPP1, SPACA3, HSPA13, BCAP29, TRAF3IP2, CSF3R, GALR2, BCL10, GPR50, GINS3, DCX, MAU2, NFRKB, SLC6A19, ACSF3, BARD1, REV3L, ALCAM,
JAK1, XPO1, SF3B2, CPSF4, DDX17, LTAP1, PRIM1, ZIC5, TXNDC2, CD38, MAGOHB, CSPG4, PLEKHA8, OR6S1, TMOD3, TMEM81, DNAJB9, NUDT16, KANK1, LRRIQ4, TMEM65, TEX56P, TRPM6, RBM19, TRIQK,
PRKN, SPHK2, RIMKLB, NCOA5, ERG, NIPSNAP2, ATP13A5, ZSCAN21, PPP1R14C, OR51A7, DIAPH3, IL1B, ELMO1, SRSF3, DCLRE1C, ADHFE1, NYNRIN, KLK10, TRHR, OR2C1, SEC61G, MINAR2, TSHZ2, CCDC121, IL17RD,
AGR2, ECI1, DYDC2, ADARB2, LOC100506944, LSM10, DICER1, PLPP7, UTS2, DOK2, UNC5D, FGF23, GNG4, PKN2, BMP4, PRPF38B, AATF, COL6A1, RFLNB, SMURF2, GUCY2F, ACSM5, ETFB, ARHGAP28, TBPL2,
CEP295, COL18A1, GTPBP4, TRHDE, TLR7, TPPP2, AWAT1, TRIL, EBF2, ATXN7L3B, LIMS1, NMRAL1, P3H3, MED11, MESP1, ADAM12, MYDGF, NT5E, ERAP1, CCT7, GTF2H3, GRIK1, GPRIN3, CRK, AKAP8L,
CAPN6, PEMT, SHOC2, SERPINB13, ASB7, PCNA, UBE2U, ODAM, KCNH6, PTPRS, HEXD, CLEC1B, FANCL, RAB9A, TACR3, TBCE, POLQ, CHST3, SLC7A6OS, C16orf90, CRB1, PSME3, KLKB1, H3C15, SERTAD4,
BTLA, TRAM1L1, ADAMTS10, TACR1, PHC1, CD163, GABRG1, SEC61A2, POSTN, CD300LB, PIERCE1, MAP3K11, TMEM240, ISOC1, COX19, GRTP1, SH2D7, IDH2, TTC23L, VAPB, FRMD8, ABCC6, EED, SH3BP5L, CAPZA3,
ZBTB5, RASGRP2, TTC12, DNAI4, LRRC19, MST1, SUPV3L1, KMT5B, MACO1, CHEK1, SGMS1, IL36A, SAP18, GDF15, MPZL1, TNFRSF14, HOXA10, ADH4, CCL17, PDGFC, NPHS2, CD300LF, IL17F, PHF13, OXSR1,
BMF, POLR2K, SGCZ, AOC2, EMP1, GPR55, ADGRG7, PNOC, DKK2, ADAP2, CNOT9, CPB2, LOC101928991, FAM53C, RPS23, SNAPC4, GPR83, POLR1H, GIMAP8, NUP214, WNT2, ARIH2, TMEM238, CEBPE, UVSSA,
LRRC55, C16orf54, NKTR, IBSP, TNFAIP6, GABRG3, OOEP, ROPN1L, ARRDC5, IGSF6, SFR1, RAB21, HMGB4, TWIST2, GTF2H4, RER1, CTH, ALG6, SEMA3C, PLAC8, ERCC6L, HMMR, LAMA4, RP2, ATG16L2,
GPX5, LPAR3, PRRC2C, ZBTB35, HAP1, PLIN1, NTSR2, TXNDC17, AGGF1, BTG4, SREBF1, PTGS1, ANXA9, DYNC2LI1, SELE, MUC15, SOX2, GPR88, MAP1S, SELENOO, ATP1B4, SF3B1, CEP112, RNASEL, CNR1,
NCKIPSD, NGB, CSN2, ARID5A, RHBDL3, PHC3, MAP6D1, MSH4, PRSS21, METTL27, LFNG, ZNF830, SEMA5B, KLHL5, SACK1B, ABHD15, MYOCD, GPR6, POLR1D, CYP3A7, CBX7, ELMOD3, GNB3, ADAM29, NXPH2,
EFHC2, ZNF286A, GNA14, CRNKL1, DSC2, MTNAP1, GLG1, CST11, ANAPC1, RC3H1, LTBP1, CGA, ACTBL2, TAF4B, MEI1, OCLN, ISG20L2, SPMAP1, ELF1, GSX1, SMIM5, LPAR1, ZNF444, SSBP4, LRRC18,
SARDH, ZBP1, ULK3, GNAT2, NHERF1, GNL3L, CST5, IFNLR1, HJV, RNF186, GAB2, MMP12, OBSCN, SNX13, ZDBF2, POU3F2, FAP, CYP2J2, TBX6, GRAMD2B, MOB1B, PSAPL1, LRTM1, NAA35, CHRAC1,
YLPM1, LMBR1, UBAC1, ACOX1, HACL1, ANXA10, RIC8B

Low expression (767):
TCF23 MYBPHL YOD1 TMEM62 RBMX DDX56 MAPKAPK3 CALU AFF1 NR6A1 EVC2 DAPL1 URB2 PRDX4 ICAM4 VNN1 TMEM106A ATP2A3 PSMD10 CGAS CRIPT FBXO43 GTPBP3 SLC36A3 PLEKHO1
CSRP3 NUDT12 FILIP1L FAM78A FLNC CHCHD5 RXFP4 ORC6 ABCB6 CCDC33 PPP4R3B MGST3 CSRNP1 PTGIR ABCC1 OSGEPL1 S1PR4 KRT31 LRG1 LARP6 CABP2 HOXD12 FNIP2 PDE6B EPG5
OR6A2 PARP14 TLX3 CRLF1 TMEM217 SI ERCC6L2 CRTAM CHCT1 ITIH4 TECRL MRPS24 LCAT RAP1GAP2 JAKMIP2 CD70 C1R COXFA4L3 SLC28A2 SNRPB2 CCDC191 HPS6 IL12A SLC4A1 STARD13
NPL LRRC32 STAP2 PIN1 RBM46 IFI35 S100A1 SCEL LIN54 CFAP276 GORAB SPAM1 CIAPIN1 PARP16 RGP1 TAB3 FAM171A2 MCM9 DOCK8 MKNK2 BRAP C1QBP SLC3A2 MRPL55 NAA20
SLC25A20 DDX51 ISM1 CELA2A SACK1F CEP85 SUN3 TGIF2 MON1A MRPL18 PAX5 CCDC102A NAALADL1 DSN1 DNAI1 LUZP2 EMILIN2 TRMT13 DTX2 ADIPOR1 SPDYA TMEM87A METRNL WARS2 PLAA
RGS18 CCDC174 AMPD1 NKPD1 SLC13A4 STAB2 MOB3C MME FOXO4 HDDC2 LRRN4CL ITPKC UBE2B VSIG1 CDKN3 SFTPD ACOX2 BPIFB1 TOMM22 ADAMTSL4 GIMAP1-GIMAP5 TRNAU1AP TIMM17B KIF6 IDI1
GPR183 OR4D6 RABL3 UBE2R2 HAUS3 PXMP4 WDR31 AHDC1 GAS2 RPL27 FDXR SLC38A11 TTF2 REL TCF19 UBA3 TRAPPC2 ANKRD9 GPR132 POFUT1 TMEM230 STAT5A MLEC NCF1 POU4F2
SLC60A2 DESI2 ZNF638 PARP10 BRCC3 AGMAT LSG1 TBX22 TNKS2 B3GNT4 SVIL ZFAT FGD4 DNAJB14 WDR70 GLRA4 SNF8 RNF112 TBC1D22A CCDC14 BFAR CD40 NUP62 TUBAL3 ITIH1
PDE6C MYO5C RBPMS2 PHF21A PRMT7 ECM1 RGS6 C1orf159 PRPF8 VTI1A BCL2L11 ZNF322 GALK2 COASY CCDC8 PAQR9 NMNAT1 EPPK1 B9D2 DCAF6 SARM1 RXRB DCAF17 ENTR1 NDUFAF3
CTBS ZFP2 EXTL2 DDX20 MARCHF10 TIRAP FOXR2 ARMC7 FIBIN HLCS PTPN22 ZBTB11 DCLK1 COMMD5 QRFPR NLRP6 COMMD9 SYDE1 KERA CLVS2 TMEM60 OTUD7B MED22 SSNA1 LGALS4
GGH DTX3L SLX4IP BRI3 HAGH CRP TIMM10B SCNN1B ZNF426 ATG7 PSTPIP1 KRT80 ANKRD29 ZC3HAV1 SH3BGRL2 DAXX TUFT1 C10orf71 ZNF526 GNB5 CD40LG RP1 TMEM208 CUL9 SALL2
CCDC198 CSAD NIM1K SAMD15 GTPBP10 PAX4 SERTAD3 DMGDH MS4A5 MTUS1 BTK CDCP2 FMC1 C1QL4 ZDHHC8 MAGEA10 CCDC182 BCL2L13 ANG PRSS38 ATP6V0A4 PRKAA1 MRPL53 HMBOX1 RBKS
TAT NVL CASP14 DAZAP2 COQ10A ADGRF3 DOK4 VAV2 RS1 DHX37 ENPP1 GCDH RNF185 A4GNT GLE1 SNAP91 ICA1 IQUB DDX49 LETM1 HOXD1 YTHDF1 PSMD11 TMEM150B PXN
FSD2 TMIGD1 GNA13 THNSL1 UNC50 STEAP4 KCNA10 MFAP4 SRP54 WDR89 GNG3 APOA4 TRIM38 MICU1 TNFSF12 TNMD FAAP24 GNAT1 TEPSIN CTSE IFNG SCUBE3 CELSR2 TEX2 DPCD
MRPS18B APBB2 DRG2 ST3GAL5 NECAB3 PRPH LRRC34 RTN2 PLA2G4B AP4B1 RHOBTB1 OSGIN2 FAM89A IKBKB CYB5R4 PMS2 TRMO GATAD2A ADAM32 IL12RB1 SPOUT1 FBXL9P TRIM54 CCDC22 CCL21
SPP2 SCFD2 PUS7L C2CD3 ROMO1 TEX30 BUD23 INSR MYO7A SCYL3 TRIAP1 CCDC39 RFX7 PSMD7 MTPAP SLC16A1 PSRC1 OTUD6B CDV3 DGLUCY RPS6KA6 RBM38 ARHGAP44 IKZF5 C1orf74
NFIB HOGA1 ANAPC11 MUTYH PPP2R3C ITGB6 ZNF18 CAPN3 FGB PHOSPHO1 RASA3 ORAI1 YRDC WASHC5 EID2 ADAMTS17 ZKSCAN3 SLC22A12 ZBTB18 ZNF217 C1QTNF12 SLFN12L ACBD7 FHIP1A C2orf80
ELOVL4 PRICKLE3 TEP1 YIPF6 NOBOX UMOD ERCC3 FITM2 SIX1 CARMIL2 AIRE LDAF1 CBY2 ABLIM2 SULT1B1 CYTH4 LRRN4 DOCK7 SLC39A8 NXPE3 GANC NAIF1 ZNF507 PLK1 SYTL1
USP35 ZNF613 CAPN9 BBOF1 TANGO6 AIMP1 PCBD1 OR13D1 AGPS POLR2J CAV2 NOX3 TAMM41 HYCC2 HOXB9 GFOD1 PTGR1 LKAAEAR1 CD96 ULK4 ALKBH2 TLR5 RGS19 LEFTY1 LIG3
HNF1B TDRD9 EPPIN-WFDC6 MLYCD BMP8A CENATAC FAM124B AP3S2 RSRC1 TXNL4A TFDP2 SERINC2 ACSM3 CIPC OR7C2 DUOXA2 RHOD SLC25A53 MTR CCR9 PIGC KIF1C CRPPA YBX3 SPPL2C
GLRX2 GEMIN6 HDHD3 SUGCT BFSP2 VPS18 UBE2G1 STIL GLIPR2 RASL11B TPT1 TMEM98 CITED2 IL12B FKBP7 EDARADD STON2 F5 EDEM3 DPP7 CMKLR1 TMEM184C CCDC148 UGGT1 TNK1
ALG1 FARP1 SMYD4 ZBTB4 FSAF1 SORD RAB11B ABCD2 CKB TPRG1 DCP2 PRX SLC30A3 ARTN HDHD2 TTC9C UPP1 ADPRHL1 CCNA1 TRAPPC6B RBFA G6PC2 KLB SCUBE1 CA5B
FOXH1 DFFA RHBDF2 DIABLO ATP6V1F SLC27A3 PDCD2 RNF126 OR51E1 TUSC1 ZNF473 COX17 MRPL24 KCTD18 CNDP2 ADRB2 WDR7 CPD FBLN5 SYNCRIP DCPS STON1 ZC3H8 CCNI TMEM205
TPP1 HFM1 NDUFS4 C1QTNF5 AGTR1 AKT1S1 OCSTAMP SCX ZNF277 NPM2 VGLL4 RHOV POLA2 CDC34 TRAPPC1 ARHGEF2 FBXW5 LCLAT1 RCOR1 PDGFA COXFA4L2 CCDC110 TRMT5 SLC26A6 MESP2
ARL14 STAP1 HTRA3 LSMEM1 H2BC18 CLIC3 PLA2G2C TSC22D2 TUBD1 NKAPL MTCH2 FADD ZNF112 SLC35G1 UBAP1 RAD54L2 ZNF317 RBM48 ELP4 RIGI PELP1 RPUSD1 TTI2 CD177 UGT1A4
ZNF106 PHLDA2 PABPC1L DIRAS2 ARAP3 ATP4A PPIB MAGEB18 ADAM33 DHX36 PC SKIC2 SLC25A37 RBM26 LYPLA2 TFIP11 NMI FOXP3 SMARCC1 COQ8A INTS6L PSCA DDX46 SUGT1 DAPK3
TAS1R2 APAF1 MAD2L1BP AMMECR1L YPEL5 ANTXR2 SNPH SECISBP2 C8orf33 ANKRD33 GUK1 POLR1B TTLL11 UQCR11 SIAH3 TAF7L SNX2 NAPG ABCF1 TMT1A SDSL ZKSCAN5 CXCR2 POLR2H AK4
TOMM34 DOCK11 LRCH4 MRGPRF HOXC5 PROSER1 SEC23A MELTF DSP MFAP1 TTLL7 TGM1 ADCY9 NCDN SPATA33 CARS1 LATS1 IGFBP1 CCR7 MAB21L4 RAMAC SLC9A9 ABHD16B SGF29 THRSP
THAP12 RPA3 PRXL2C SLC25A22 ABCB8 CCDC127 NUP37 CKMT2 ZSCAN30 IL1R1 HNRNPH2 DHDH PABPC1 SNX12 IPPK PNPLA3 THEM6 NOAZFP ITPKB ABHD14A TBC1D23 FBLN7 MDFIC ACTC1 ABTB2
ZBTB48 BABAM1 CYP1A2 ADGRL2 REG1A F13B RUBCNL SAE1 GSTK1 OSBP MYORG GTF2A1L SLC25A45 SMTNL1 APEX1 ARSA KYAT1 MRPL17 SLC37A2 TRIM25 THBS1 OSM VAMP8 IGFN1 RUNDC1
NDUFB3 PI15 PSD4 CTR9 TAPT1 ROR1 NCAPD2 COLGALT2 ROBO2 ARV1 ERBB2 MYO5A DNMT3A NUMA1 KCNQ2 ZNF326 AREG

Gene list: intermediate stratum of DgSe
